GO term: sulfur carrier activity
Species: Macaca mulatta
Database: Gene Ontology annotations
Description: Covalently binding to sulfur and delivering it to an acceptor molecule.
Identifier: GO:0097163
Parent terms: is a molecular carrier activity
Aspect: molecular function
Evidence codes: IEA electronic annotation

Genes annotated directly (2):
- NFS1 (NFS1 cysteine desulfurase): enables, IEA
- URM1 (ubiquitin related modifier 1): enables, IEA
